Gene set: gp2
Species: Homo sapiens
Database: Harmonizome dataset GeneRIF Biological Term Annotations
Description: glycoprotein 2 (zymogen granule membrane). This gene encodes an integral membrane protein that is secreted from intracellular zymogen granules and associates with the plasma membrane via glycosylphosphatidylinositol (GPI) linkage. The encoded protein binds pathogens such as enterobacteria, thereby playing an important role in the innate immune response. The C-terminus of this protein is related to the C-terminus of the protein encoded by the neighboring gene, uromodulin (UMOD). Alternative splicing results in multiple transcript variants. [provided by RefSeq, Jan 2015] (NCBI Entrez Gene Database, 2813)
Set type: biological term
Association: gene-biological term associations from literature-supported statements describing functions of genes
Measurement: association by literature curation

Genes (3):
ERBB2, GP2, SCARF1
